MAPK signaling pathway
Saccharomyces cerevisiae, YeastEnrichr library KEGG 2019

Set type: genes taking part in a curated pathway

Genes (114):
PBS2, BNR1, PTC1, MFA2, BEM1, MSS4, SDP1, SST2, MIH1, SWI4, MTL1, CLN1, SAC7, MFA1, SPA2, BCK1, FKS1, MF(ALPHA)1, TUP1, STE4, CLB6, MKC7, GPD2, MCM1, CLB2,
SLN1, GSC2, PKH1, MSN2, RHO1, RGA2, CLA4, STE20, GPA1, HOG1, GRE2, FUS3, BMH2, WSC2, STE11, FLO11, MKK1, ROM1, BAR1, TEC1, MSB2, PKH2, PKC1, CTA1, STE3,
FKS3, FAR1, WSC3, MF(ALPHA)2, SWE1, MKK2, KSS1, SHO1, STE12, YPS1, STE50, CLN2, CDC28, HSL7, STE7, RLM1, STE18, YCK2, SSK1, SKO1, SSK2, PTP2, SLG1, RSP5, SKM1,
HKR1, MSG5, ROM2, YCK1, MSS11, FUS1, YPD1, TUS1, HSL1, MSN4, DIG1, STT4, BEM2, SIC1, PTP3, MID2, GPD1, DIG2, CDC24, OPY2, BNI1, RGA1, SMP1, CYC8, BEM3,
PAF1, KDX1, HOT1, PKH3, CTT1, SSK22, CLB1, STE2, SLT2, STE5, BMH1, CLB5, CDC42, SWI6
